Picryl chloride
Homo sapiens, DSigDB

Evidence: text mining of abstracts

Genes named with it (1):
- TNF (tumor necrosis factor): PMID 23149290, 22834538, 19886918, 22878385, 22289731, 20471963
